# PMC2928685__F1

Organism: Homo sapiens
Source: Harmonizome dataset PFOCR Pathway Figure Associations 2024
Set type: pathway
Association: protein-pathway associations extracted from figures in published literature
Measurement: association by literature curation

Schematic diagram of the interaction of HH signalling on p53 and Nanog (Pathway Figure Optical Character Recognition, )

Genes (8):
- PTEN (phosphatase and tensin homolog)
- PC (pyruvate carboxylase)
- SOX2 (SRY-box transcription factor 2)
- IGL (immunoglobulin lambda locus)
- NANOG (Nanog homeobox)
- MDM2 (MDM2 proto-oncogene)
- SMO (smoothened, frizzled class receptor)
- SAG (S-antigen visual arrestin)

Study: PMC2928685
Link: https://pfocr.wikipathways.org/figures/PMC2928685__F1.html
